GO term: exocytic insertion of neurotransmitter receptor to postsynaptic membrane
Species: Bos taurus
Database: Gene Ontology annotations
Description: The exocytic fusion of neurotransmitter receptor containing vesicles with the postsynaptic membrane resulting in the integration of NT receptors, enabling them to participate in neurotransmitter reception. This process includes tethering and docking steps that prepare vesicles for fusion.
Identifier: GO:0098967
Parent terms: is a exocytosis; is a regulation of postsynaptic membrane neurotransmitter receptor levels; part of neurotransmitter receptor transport to postsynaptic membrane
Aspect: biological process
Evidence codes: IEA electronic annotation

Genes annotated directly (2):
- STX3 (syntaxin 3): involved in, IEA
- SACM1L (SAC1 like phosphatidylinositide phosphatase): involved in, IEA
